microtubule bundle formation
Caenorhabditis elegans, Gene Ontology annotations

A process that results in a parallel arrangement of microtubules.

Identifier: GO:0001578
Synonyms: microtubule bundling
Parent terms: is a microtubule cytoskeleton organization
Child terms with annotated genes: axoneme assembly (6)
Aspect: biological process
Evidence codes: IBA biological aspect of ancestor; NAS non-traceable author statement

Genes annotated directly (2):
- spas-1 (Spastin homolog): involved in, NAS PMID:17531954
- tppp-1 (Tubulin polymerization-promoting protein homolog): involved in, IBA

Further genes annotated to more specific terms (6):
che-12, cfap-20, dhc-3, ccep-97, gasr-8, rab-28
